# PD229653

Organism: Homo sapiens
Source: Probes & Drugs

Targets (7):
- AMPC: biochemical pActivity 5.95
- LMNA (lamin A/C): biochemical pActivity 4.85
- NPC1 (NPC intracellular cholesterol transporter 1): biochemical pActivity 5.65
- RAB9A (RAB9A, member RAS oncogene family): biochemical pActivity 5.65
- RORC (RAR related orphan receptor C): biochemical pActivity 4.62
- SKA: biochemical pActivity 5.88
- SMN1 (survival of motor neuron 1, telomeric): biochemical pActivity 5.25
